Organism: Homo sapiens
Source: miEAA, GO Annotations indirect mature

microRNAs (86):
- hsa-miR-3975
- hsa-miR-6799-5p
- hsa-miR-4646-5p
- hsa-miR-4722-5p
- hsa-miR-940
- hsa-miR-8485
- hsa-miR-4793-3p
- hsa-miR-6776-3p
- hsa-miR-642a-3p
- hsa-miR-519d-3p
- hsa-miR-6893-5p
- hsa-miR-6785-5p
- hsa-miR-6780a-5p
- hsa-miR-6849-3p
- hsa-miR-326
- hsa-miR-17-5p
- hsa-miR-330-5p
- hsa-miR-642b-3p
- hsa-miR-4422
- hsa-miR-4762-3p
- hsa-miR-93-5p
- hsa-miR-661
- hsa-miR-302f
- hsa-miR-138-2-3p
- hsa-miR-619-5p
- hsa-miR-4768-3p
- hsa-miR-630
- hsa-miR-103a-2-5p
- hsa-miR-155-5p
- hsa-miR-221-3p
- hsa-miR-31-5p
- hsa-miR-6506-5p
- hsa-miR-505-3p
- hsa-miR-7106-5p
- hsa-miR-409-5p
- hsa-miR-6736-5p
- hsa-miR-3192-5p
- hsa-miR-3689c
- hsa-miR-6742-3p
- hsa-miR-1827
- hsa-miR-4696
- hsa-miR-17-3p
- hsa-miR-1262
- hsa-miR-30b-3p
- hsa-miR-378a-3p
- hsa-miR-508-5p
- hsa-miR-329-3p
- hsa-miR-514a-5p
- hsa-miR-149-3p
- hsa-miR-20a-5p
- hsa-miR-383-3p
- hsa-miR-106b-5p
- hsa-miR-222-3p
- hsa-miR-4728-5p
- hsa-miR-6776-5p
- hsa-miR-7703
- hsa-miR-3689b-3p
- hsa-miR-6808-5p
- hsa-miR-6779-5p
- hsa-miR-219b-3p
- hsa-miR-20b-5p
- hsa-miR-4668-5p
- hsa-miR-6835-3p
- hsa-miR-154-5p
- hsa-miR-627-3p
- hsa-miR-1276
- hsa-miR-3065-5p
- hsa-miR-204-3p
- hsa-miR-4314
- hsa-miR-1256
- hsa-miR-766-3p
- hsa-miR-4539
- hsa-miR-3686
- hsa-miR-4701-3p
- hsa-miR-3689a-3p
- hsa-miR-4743-3p
- hsa-miR-362-3p
- hsa-miR-1273h-5p
- hsa-miR-4742-3p
- hsa-miR-7977
- hsa-miR-129-5p
- hsa-miR-4652-3p
- hsa-miR-1228-3p
- hsa-miR-3120-3p
- hsa-miR-6883-5p
- hsa-miR-6885-3p

microRNA set: actin filament-based process (GO:0030029)
